Disease: Ebola virus disease
Species: Mus musculus
Database: Alliance of Genome Resources disease annotations
Description: A viral infectious disease that is a hemorrhagic fever, has material basis in Bundibugyo virus (Orthoebolavirus bundibugyoense), Sudan ebolavirus (Orthoebolavirus sudanense), Tai Forest ebolavirus (Orthoebolavirus taiense), or Zaire ebolavirus (Orthoebolavirus zairense), which are transmitted by contact with the body fluids of an infected animal or person, transmitted by contaminated fomites, or transmitted by infected medical equipment. The infection has symptom fever, has symptom headache, has symptom joint pain, has symptom muscle aches, has symptom sore throat, has symptom weakness, has symptom diarrhea, has symptom vomiting, has symptom stomach pain, has symptom rash, has symptom red eyes, has symptom hiccups, and has symptom internal and external bleeding.
Identifier: DOID:4325
Synonyms: Ebola; Ebola disease; Ebola hemorrhagic fever; Ebola Infection; Ebola virus infection
Parent terms: is a Filoviridae Infections; is a Viral Hemorrhagic Fevers
Evidence codes: IEA electronic annotation

Associated genes (2):
- Il3 (interleukin 3): marker via orthology, IEA based on IL3 (Hsa)
- Cd163 (CD163 antigen): marker via orthology, IEA based on CD163 (Hsa)
